microRNA set: non-motile cilium (GO:0097730)
Species: Mus musculus
Database: miEAA, GO Annotations indirect mature

microRNAs (42):
mmu-miR-3084-3p mmu-miR-882 mmu-miR-200a-3p mmu-miR-324-3p mmu-miR-3085-3p mmu-miR-3072-3p mmu-miR-3064-5p mmu-miR-3110-5p mmu-miR-150-5p mmu-miR-875-5p mmu-miR-15a-5p mmu-miR-1896 mmu-miR-3076-5p mmu-miR-466a-3p mmu-miR-301b-3p mmu-miR-544-3p mmu-miR-185-5p mmu-miR-5125 mmu-miR-181a-5p mmu-miR-19b-3p mmu-miR-1981-5p mmu-miR-3473a mmu-miR-425-5p mmu-miR-129-1-3p mmu-miR-340-5p
mmu-miR-7b-5p mmu-miR-3083-5p mmu-miR-3473b mmu-miR-223-3p mmu-miR-1904 mmu-miR-1971 mmu-miR-17-5p mmu-miR-200b-3p mmu-miR-541-5p mmu-miR-26a-5p mmu-miR-136-5p mmu-miR-24-3p mmu-miR-129-2-3p mmu-miR-466d-3p mmu-miR-3059-5p mmu-miR-5127 mmu-miR-3094-5p
